Disease: nephronophthisis 2
Species: Caenorhabditis elegans
Database: Alliance of Genome Resources disease annotations
Description: A nephronophthisis that has material basis in homozygous or compound heterozygous mutation in the INVS gene on chromosome 9q31.
Identifier: DOID:0111113
Synonyms: infantile nephronophthisis; infantile nephronophthisis 2; NPH2; NPHP2
Parent terms: is a nephronophthisis
Evidence codes: IEA electronic annotation

Associated genes (1):
- mlt-4 (ANK_REP_REGION domain-containing protein): implicated via orthology, IEA based on INVS (Hsa), Invs (Mmu)
